# methylthiotransferase activity

Organism: Danio rerio
Source: Gene Ontology annotations
Aspect: molecular function
Evidence codes: IEA electronic annotation

Catalysis of the addition of a methylthioether group (-SCH3) to a nucleic acid or protein acceptor.

Genes annotated directly (1):
- cdkal1 (CDKAL1 threonylcarbamoyladenosine tRNA methylthiotransferase): enables, IEA

Identifier: GO:0035596
Synonyms: MTTase
Parent terms: is a alkylthioltransferase activity
Child terms with annotated genes: tRNA (N(6)-L-threonylcarbamoyladenosine(37)-C(2))-methylthiotransferase activity (1)
